Organism: Macaca mulatta
Source: Gene Ontology annotations
Aspect: cellular component
Evidence codes: IBA biological aspect of ancestor; IEA electronic annotation; ISS sequence or structural similarity

Genes annotated directly (9):
- DIAPH3 (diaphanous related formin 3): is active in, IEA
- DYNC2I1 (dynein 2 intermediate chain 1): colocalizes with, IBA; IEA
- DYNLT2B (dynein light chain Tctex-type 2B): colocalizes with, IEA
- KIF11 (kinesin family member 11): located in, IEA | colocalizes with, IEA
- KIF2A (kinesin family member 2A): colocalizes with, IEA
- PKP4 (plakophilin 4): located in, IEA; ISS
- PSRC1 (proline and serine rich coiled-coil 1): colocalizes with, IBA; IEA
- TPX2 (TPX2 microtubule nucleation factor): located in, IEA | colocalizes with, IBA; IEA
- WDR73 (WD repeat domain 73): colocalizes with, IBA; IEA | located in, IEA

Genes annotated directly: located in, IEA (88):
- A0A1D5R4G6
- AAAS (aladin WD repeat nucleoporin)
- ABRAXAS2 (abraxas 2, BRISC complex subunit)
- ALPK1 (alpha kinase 1)
- ASPM
- AUNIP (aurora kinase A and ninein interacting protein)
- BCCIP (BRCA2 and CDKN1A interacting protein)
- BEX4 (brain expressed X-linked 4)
- BIRC6 (baculoviral IAP repeat containing 6)
- BOD1 (biorientation of chromosomes in cell division 1)
- BRCC3 (BRCA1/BRCA2-containing complex subunit 3)
- CALM1 (calmodulin 1)
- CALM2 (calmodulin 2)
- CALM3 (calmodulin 3)
- CCNB1 (cyclin B1)
- CDC14A (cell division cycle 14A)
- CDC25B (cell division cycle 25B)
- CDC6 (cell division cycle 6)
- CDK5RAP2 (CDK5 regulatory subunit associated protein 2)
- CEP104 (centrosomal protein 104)
- CEP85 (centrosomal protein 85)
- CEP89 (centrosomal protein 89)
- CETN1 (centrin 1)
- CFAP100 (cilia and flagella associated protein 100)
- CTDP1 (CTD phosphatase subunit 1)
- CUL3 (cullin 3)
- DDX11 (DEAD/H-box helicase 11)
- DYNC1I1 (dynein cytoplasmic 1 intermediate chain 1)
- DYNC1LI1 (dynein cytoplasmic 1 light intermediate chain 1)
- EFHC1 (EF-hand domain containing 1)
- FAM110A (family with sequence similarity 110 member A)
- FBF1 (Fas binding factor 1)
- GNAI1 (G protein subunit alpha i1)
- GPSM2 (G protein signaling modulator 2)
- HNRNPU (heterogeneous nuclear ribonucleoprotein U)
- IKBKG (inhibitor of nuclear factor kappa B kinase regulatory subunit gamma)
- INPPL1 (inositol polyphosphate phosphatase like 1)
- KANSL1 (KAT8 regulatory NSL complex subunit 1)
- KANSL3 (KAT8 regulatory NSL complex subunit 3)
- KAT5 (lysine acetyltransferase 5)
- KATNA1 (katanin catalytic subunit A1)
- KATNAL1 (katanin catalytic subunit A1 like 1)
- KATNAL2 (katanin catalytic subunit A1 like 2)
- KATNB1 (katanin regulatory subunit B1)
- KNTC1 (kinetochore associated 1)
- LOC100430938
- LOC693699 (nudC domain-containing protein 2)
- MAD1L1 (mitotic arrest deficient 1 like 1)
- MAPKBP1 (mitogen-activated protein kinase binding protein 1)
- MAPRE1 (microtubule associated protein RP/EB family member 1)
- MCRS1 (microspherule protein 1)
- NEDD9 (neural precursor cell expressed, developmentally down-regulated 9)
- NEK2 (NIMA related kinase 2)
- NEK6 (NIMA related kinase 6)
- NEK7 (NIMA related kinase 7)
- NIN (ninein)
- NUMA1 (nuclear mitotic apparatus protein 1)
- NUP62 (nucleoporin 62)
- ODF2 (outer dense fiber of sperm tails 2)
- POC1A (POC1 centriolar protein A)
- POC1B (POC1 centriolar protein B)
- PPP2CA (protein phosphatase 2 catalytic subunit alpha)
- PPP2CB (protein phosphatase 2 catalytic subunit beta)
- RAB11A (RAB11A, member RAS oncogene family)
- RAE1 (ribonucleic acid export 1)
- RALBP1 (ralA binding protein 1)
- RASSF1 (Ras association domain family member 1)
- RGS14 (regulator of G protein signaling 14)
- RMDN1 (regulator of microtubule dynamics 1)
- RMDN2 (regulator of microtubule dynamics 2)
- RMDN3 (regulator of microtubule dynamics 3)
- SBDS (SBDS ribosome maturation factor)
- SGO1 (shugoshin 1)
- SKP1 (S-phase kinase associated protein 1)
- SPAST (spastin)
- TBCCD1 (TBCC domain containing 1)
- TOPBP1 (DNA topoisomerase II binding protein 1)
- TOPORS (TOP1 binding arginine/serine rich protein, E3 ubiquitin ligase)
- TPT1 (tumor protein, translationally-controlled 1)
- TTC28 (tetratricopeptide repeat domain 28)
- TUBGCP2 (tubulin gamma complex component 2)
- TUBGCP3 (tubulin gamma complex component 3)
- TUBGCP4 (tubulin gamma complex component 4)
- TUBGCP5 (tubulin gamma complex component 5)
- TUBGCP6 (tubulin gamma complex component 6)
- UMOD (uromodulin)
- VPS4B (vacuolar protein sorting 4 homolog B)
- ZW10 (zw10 kinetochore protein)

Genes annotated directly: is active in, IBA | located in, IEA (10):
CENPF ANKRD53 WDR62 PLK1 CEP95 UNC119 CSPP1 NEDD1 LATS1 CEP128

Genes annotated directly: located in, IEA | is active in, IBA (6):
CEP19, CEP44, CKAP5, DCTN1, LATS2, SPDL1

Genes annotated directly: is active in, IBA (9):
CEP63, MTCL1, TACC1, TACC3, AURKB, AURKA, PLK3, PLK2, PLK5

Further genes annotated to more specific terms (26):
SMC6 MISP DLGAP5 LOC114669849 STAG2 SMC1A KATNBL1 GIT1 IK SPOUT1 HSF1 STAG1 TNKS EML1 KASH5 NDE1 FAM161A EMD KIF20B NPM1 UBXN2B SPAG5 CNTRL NSMCE1 SMC3
KLHL21

GO term: spindle pole
Either of the ends of a spindle, where spindle microtubules are organized; usually contains a microtubule organizing center and accessory molecules, spindle microtubules and astral microtubules.
Identifier: GO:0000922
Parent terms: is a cellular anatomical structure; part of spindle
Child terms with annotated genes: polar microtubule (3); spindle pole centrosome (12); meiotic spindle pole (2); mitotic spindle pole (36)
